# border follicle cell

Organism: Drosophila melanogaster
Source: Alliance of Genome Resources curated wild-type expression

A follicle cell that migrates from the anterior pole of the egg chamber, between the nurse cells, to the anterior of the oocyte where they participate in formation of the micropyle. About 6-10 border cells per egg chamber migrate as a tightly associated cluster.

Genes expressed here (108):
- twf (twinfilin): (oogenesis, western) PMID:11724820
- Cad74A (Cadherin 74A): (oogenesis stage S12, RNA in situ) PMID:18708045; (oogenesis stage S13, RNA in situ) PMID:18708045; 5 more
- Mrtf (Myocardin-related transcription factor): (oogenesis stage S9, immunohistochemistry) PMID:15239956; (adult stage, immunohistochemistry) PMID:15239956
- up (upheld): (oogenesis, RT-PCR) PMID:16580994
- rost (rolling stone): (oogenesis, RT-PCR) PMID:16580994
- Fer1HCH (Ferritin 1 heavy chain homologue): (oogenesis stage S10, in situ reporter) PMID:28610887; (oogenesis stage S9, in situ reporter) PMID:28610887
- N (Notch): (oogenesis stage S10, in situ reporter) PMID:17010965; (adult stage, in situ reporter) PMID:17010965; 1 more
- Kal1 (Kallmann syndrome 1): (oogenesis stage S10, RNA in situ) PMID:16580994; (oogenesis stage S9, RNA in situ) PMID:16580994
- brat (brain tumor): (oogenesis, RNA in situ) PMID:16580993
- Act57B (Actin 57B): (oogenesis, RT-PCR) PMID:16580994
- chic (chickadee): (adult stage, western) PMID:7600952; (oogenesis, western) PMID:7600952
- Vajk4 (Vajk4): (oogenesis stage S10, RNA in situ) PMID:16580994; (oogenesis stage S9, RNA in situ) PMID:16580994
- jar (jaguar): (oogenesis, immunohistochemistry) PMID:16580993; (oogenesis stage S9, immunohistochemistry) PMID:12134162
- Nrx-IV (Neurexin IV): (oogenesis, immunohistochemistry) PMID:16580993
- arm (armadillo): (adult stage, immunohistochemistry) PMID:23733343; (oogenesis, immunohistochemistry) PMID:16580993; 1 more
- apt (apontic): (oogenesis stage S9, immunohistochemistry) PMID:18477455; (adult stage, immunohistochemistry) PMID:18477455; 4 more
- Gel (Gelsolin): (oogenesis, RT-PCR) PMID:16580994
- Pxt (Peroxinectin-like): (oogenesis stage S12B, RNA in situ) PMID:18216169; (oogenesis stage S10A, RNA in situ) PMID:18216169; 13 more
- bbg (big bang): (oogenesis stage S10, in situ reporter) PMID:23173089; (oogenesis stage S9, in situ reporter) PMID:23173089
- eya (eyes absent): (oogenesis stage S10, immunohistochemistry) PMID:17010965; (oogenesis stage S9, immunohistochemistry) PMID:17010965; 1 more
- Jupiter (jupiter): (adult stage, in situ reporter); (oogenesis, in situ reporter)
- Stat92E (Signal-transducer and activator of transcription protein at 92E): (oogenesis stage S6, immunohistochemistry) PMID:12586061; (oogenesis stage S8, immunohistochemistry) PMID:23583584; 2 more
- Mlc1 (Myosin alkali light chain 1): (oogenesis, RT-PCR) PMID:16580994
- p120ctn (p120 catenin): (oogenesis, immunohistochemistry) PMID:12551951
- psidin (phagocyte signaling impaired): (oogenesis stage S9, RNA in situ) PMID:21406550
- kek1 (kekkon 1): (adult stage, in situ reporter) PMID:8812109; (oogenesis, in situ reporter) PMID:8812109
- mfas (midline fasciclin): (oogenesis, RNA in situ) PMID:16580993
- Hex-C (Hexokinase C): (oogenesis, RT-PCR) PMID:16580994
- Mp20 (Muscle protein 20): (oogenesis, RT-PCR) PMID:16580994
- lolal (lola like): (oogenesis, RNA in situ) PMID:16580993
- Mlc2 (Myosin light chain 2): (oogenesis, RT-PCR) PMID:16580994
- Fak (Focal adhesion kinase): (oogenesis stage S9, protein expression) PMID:10611323; (adult stage, protein expression) PMID:10611323
- Nrt (Neurotactin): (oogenesis stage S9, RNA in situ) PMID:16580994; (oogenesis stage S10, RNA in situ) PMID:16580994
- ken (ken and barbie): (oogenesis, RNA in situ) PMID:16580993
- ItgaPS4 (Integrin alphaPS4 subunit): (oogenesis stage S12, RNA in situ) PMID:19035354; (oogenesis stage S13, RNA in situ) PMID:19035354
- dome (domeless): (oogenesis stage S6, in situ reporter) PMID:12586061; (oogenesis stage S7, in situ reporter) PMID:12586061; 1 more
- Tm2 (Tropomyosin 2): (oogenesis, RT-PCR) PMID:16580994
- trbl (tribbles): (oogenesis stage S10, in situ reporter) PMID:23305818
- Spase22-23 (Spase 22/23-subunit): (oogenesis stage S10, RNA in situ) PMID:28610887; (oogenesis stage S9, RNA in situ) PMID:28610887
- wb (wing blister): (oogenesis stage S10, RNA in situ) PMID:16580994; (oogenesis stage S9, RNA in situ) PMID:16580994
- TpnC73F (Troponin C at 73F): (oogenesis, RT-PCR) PMID:16580994
- cib (ciboulot): (oogenesis, RNA in situ) PMID:16580993
- ImpL2 (Ecdysone-inducible gene L2): (oogenesis stage S9, RNA in situ) PMID:28610887; (oogenesis stage S10, RNA in situ) PMID:28610887; 2 more
- awd (abnormal wing discs): (oogenesis stage S8, immunohistochemistry) PMID:18212059
- tsr (twinstar): (oogenesis stage S9, immunohistochemistry) PMID:21205790; (oogenesis stage S10, immunohistochemistry) PMID:21205790
- Mhc (Myosin heavy chain): (oogenesis, RT-PCR) PMID:16580994
- Argk1 (Arginine kinase 1): (oogenesis stage S10, in situ reporter) PMID:28610887; (oogenesis stage S9, in situ reporter) PMID:28610887; 1 more
- stai (stathmin): (oogenesis, RT-PCR) PMID:16580994; (oogenesis, immunohistochemistry) PMID:16580994
- Cont (Contactin): (oogenesis, RNA in situ) PMID:16580993; (oogenesis, immunohistochemistry) PMID:16580993
- Nep2 (Neprilysin 2): (oogenesis stage S9, in situ reporter) PMID:28610887; (oogenesis stage S10, in situ reporter) PMID:28610887
- Socs36E (Suppressor of cytokine signaling at 36E): (oogenesis stage S10, in situ reporter) PMID:23720044; (oogenesis stage S8, in situ reporter) PMID:23583584; 3 more
- kuz (kuzbanian): (oogenesis, RNA in situ) PMID:16580993; (oogenesis stage S9, RNA in situ) PMID:17010965; 1 more
- aPKC (atypical protein kinase C): (oogenesis stage S9, immunohistochemistry) PMID:23733343; (adult stage, immunohistochemistry) PMID:23733343
- Six4 (Six4): (oogenesis stage S9, RNA in situ) PMID:16580994; (oogenesis stage S10, RNA in situ) PMID:16580994
- vri (vrille): (adult stage, in situ reporter) PMID:9258679; (oogenesis stage S8, in situ reporter) PMID:9258679
- neo (neyo): (oogenesis stage S10, RNA in situ) PMID:16580994; (oogenesis stage S9, RNA in situ) PMID:16580994
- bt (bent): (oogenesis, RT-PCR) PMID:16580994
- sn (singed): (oogenesis stage S10, immunohistochemistry) PMID:17010965; (oogenesis stage S10, immunohistochemistry) PMID:18477455; 8 more
- Hr3 (Hormone receptor 3): (oogenesis, RNA in situ) PMID:16580993
- ct (cut): (oogenesis stage S7, immunohistochemistry) PMID:20450903; (oogenesis stage S8, immunohistochemistry) PMID:20450903; 2 more
- ck (crinkled): (adult stage, immunohistochemistry) PMID:25236597; (oogenesis, immunohistochemistry) PMID:25236597
- rols (rolling pebbles): (oogenesis, RT-PCR) PMID:16580994
- pum (pumilio): (adult stage, RNA in situ) PMID:1576962; (oogenesis stage S10A, RNA in situ) PMID:1576962; 14 more
- Ced-12 (Ced-12): (oogenesis stage S10, immunohistochemistry) PMID:18163987
- Gli (Gliotactin): (oogenesis, immunohistochemistry) PMID:16580993
- CG16956 (uncharacterized protein): (oogenesis stage S12, RNA in situ) PMID:21933960; (oogenesis stage S13, RNA in situ) PMID:21933960
- Sobp (Sine oculis-binding protein): (oogenesis stage S10, RNA in situ) PMID:16580994; (oogenesis stage S9, RNA in situ) PMID:16580994
- btl (breathless): (oogenesis stage S13D, in situ reporter) PMID:7671793; (oogenesis stage S12C, in situ reporter) PMID:7671793; 14 more
- GMF (Glia maturation factor): (oogenesis, immunohistochemistry) PMID:25308079
- tj (traffic jam): (oogenesis stage S10, immunohistochemistry) PMID:23720044; (adult stage, immunohistochemistry) PMID:23720044; 2 more
- Eip75B (Ecdysone-induced protein 75B): (oogenesis stage S10, in situ reporter) PMID:28610887; (oogenesis stage S9, in situ reporter) PMID:28610887
- PH4alphaEFB (prolyl-4-hydroxylase-alpha EFB): (oogenesis stage S10, in situ reporter) PMID:28610887; (oogenesis stage S9, in situ reporter) PMID:28610887
- tos (tosca): (oogenesis stage S10, northern) PMID:8812111; (oogenesis stage S9, northern) PMID:8812111; 1 more
- Cals (Calsyntenin): (oogenesis stage S8, RNA in situ) PMID:18817893; (oogenesis stage S7, RNA in situ) PMID:18817893; 1 more
- kay (kayak): (oogenesis stage S11, RNA in situ) PMID:12701108; (adult stage, RNA in situ) PMID:12701108; 3 more
- crb (crumbs): (adult stage, immunohistochemistry) PMID:23733343; (oogenesis stage S9, immunohistochemistry) PMID:23733343
- mys (myospheroid): (adult stage, immunohistochemistry) PMID:22827336; (oogenesis stage S9, immunohistochemistry) PMID:22827336; 1 more
- Glt (Glutactin): (oogenesis stage S9, RNA in situ) PMID:16580994; (oogenesis stage S10, RNA in situ) PMID:16580994
- dlg1 (discs large 1): (oogenesis stage S7, immunohistochemistry) PMID:15056617; (oogenesis stage S9, immunohistochemistry) PMID:15056617; 2 more
- Tm1 (Tropomyosin 1): (oogenesis, immunohistochemistry) PMID:27396338; (adult stage, immunohistochemistry) PMID:27396338; 2 more
- Pax (Paxillin): (adult stage, immunohistochemistry) PMID:15657426
- ttk (tramtrack): (oogenesis, immunohistochemistry) PMID:16580993
- qua (quail): (oogenesis, immunohistochemistry) PMID:16580994; (oogenesis, RT-PCR) PMID:16580994
- slbo (slow border cells): (oogenesis stage S9, immunohistochemistry) PMID:1394432; (oogenesis stage S9, immunohistochemistry) PMID:18718532; 39 more
- Vha68-1 (Vacuolar H[+] ATPase 68kD subunit 1): (adult stage, immunohistochemistry) PMID:27412523; (oogenesis, immunohistochemistry) PMID:27412523
- path (pathetic): (adult stage, in situ reporter) PMID:25680813; (oogenesis, in situ reporter) PMID:25680813
- Tie (Tie-like receptor tyrosine kinase): (oogenesis, RNA in situ) PMID:16580993
- Nrg (Neuroglian): (oogenesis, in situ reporter); (adult stage, in situ reporter); 1 more
- Eip78C (Ecdysone-induced protein 78C): (oogenesis stage S10, in situ reporter) PMID:25624267; (oogenesis stage S10A, in situ reporter) PMID:25624267; 6 more
- Aldh7A1 (Aldehyde dehydrogenase 7 family member A1): (oogenesis, RT-PCR) PMID:16580994
- Amph (Amphiphysin): (oogenesis stage S8, immunohistochemistry) PMID:15056617; (adult stage, immunohistochemistry) PMID:15056617; 2 more
- l(2)gl (lethal (2) giant larvae): (oogenesis stage S8, immunohistochemistry) PMID:15056617; (oogenesis stage S9, immunohistochemistry) PMID:15056617; 2 more
- kibra (kibra): (oogenesis stage S9, immunohistochemistry) PMID:23733343; (adult stage, immunohistochemistry) PMID:23733343
- mew (multiple edematous wings): (oogenesis, immunohistochemistry) PMID:19035354
- Hr4 (Hormone receptor 4): (oogenesis stage S9, in situ reporter) PMID:28610887; (oogenesis stage S10, in situ reporter) PMID:28610887; 2 more
- scyl (scylla): (oogenesis stage S9, in situ reporter) PMID:28610887; (oogenesis stage S10, in situ reporter) PMID:28610887
- shg (shotgun): (oogenesis stage S10, in situ reporter) PMID:23720044; (oogenesis, immunohistochemistry) PMID:16129787; 8 more
- GILT1 (Gamma-interferon-inducible lysosomal thiol reductase 1): (oogenesis stage S10, in situ reporter) PMID:28610887; (oogenesis stage S9, in situ reporter) PMID:28610887
- Skp2 (S-phase kinase-associated protein 2): (oogenesis stage S10, RNA in situ) PMID:28610887; (oogenesis stage S9, in situ reporter) PMID:28610887; 2 more
- tsl (torso-like): (oogenesis, RNA in situ) PMID:8276237; (oogenesis stage S9, RNA in situ) PMID:23438815; 6 more
- Lpin (Lipin): (oogenesis, immunohistochemistry) PMID:20977671
- Rala (Ras-like protein A): (oogenesis stage S9, in situ reporter) PMID:18552769; (oogenesis stage S9, RNA in situ) PMID:18552769
- Fas3 (Fasciclin 3): (adult stage, in situ reporter); (oogenesis, in situ reporter)
- scb (scab): (oogenesis stage S10A, RNA in situ) PMID:19035354
- Dad (Daughters against dpp): (oogenesis stage S10, in situ reporter) PMID:15857915
- CG13297 (uncharacterized protein): (oogenesis stage S9, RNA in situ) PMID:16580994; (oogenesis stage S10, RNA in situ) PMID:16580994
- sog (short gastrulation): (oogenesis stage S10A, RNA in situ) PMID:10903186; (adult stage, RNA in situ) PMID:10903186
- Cad99C (Cadherin 99C): (oogenesis stage S10B, RNA in situ) PMID:18817893

Identifier: FBbt:00004905
Synonyms: border cell
Parent terms: is a follicle cell
